Organism: Mus musculus
Source: Mouse Genome Informatics, Mammalian Phenotype annotations of single-gene genotypes

Genes whose perturbation gives this phenotype (2):
- Col6a3 (collagen, type VI, alpha 3): Col6a3<tm1Chu>/Col6a3<tm1Chu> PMID:23564457
- Idua (iduronidase, alpha-L): Idua<tm1Efn>/Idua<tm1Efn> PMID:15979918

Phenotype: increased collagen deposition in the muscles
accumulation of collagen within the muscles
Identifier: MP:0000731
Parent terms: is a abnormal muscle development
